Organism: Xenopus laevis
Source: Alliance of Genome Resources disease annotations
Evidence codes: IEA electronic annotation

Associated genes (2):
- tnpo2.L (transportin 2 L homeolog): implicated via orthology, IEA based on TNPO2 (Hsa)
- tnpo2.S (transportin 2 S homeolog): implicated via orthology, IEA based on TNPO2 (Hsa)

Disease: intellectual developmental disorder with hypotonia, impaired speech, and dysmorphic facies
An autosomal dominant intellectual developmental disorder that is characterized by global developmental delay with impaired intellectual development and poor or absent speech, hypotonia, ophthalmologic abnormalities, and nonspecific dysmorphic features, and that has material basis in heterozygous mutation in the TNPO2 gene on chromosome 19p13.
Identifier: DOID:0081262
Synonyms: IDDHISD; TNPO2-related condition
Parent terms: is a autosomal dominant intellectual developmental disorder; is a Facies; is a Language Development Disorders; is a Muscle Hypotonia
